Organism: Schizosaccharomyces pombe
Source: PomBase single-locus phenotype annotations (part 2 of 4)

Genes whose perturbation gives this phenotype, continued:
- fbp1: fbp1delta (deletion, cell growth assay) PMID:23173672
- fft3 (protein Fft3): fft3-K418R (amino_acid_mutation, Not assayed or wild type, cell growth assay) PMID:31575705; fft3delta (deletion, cell growth assay) PMID:37787768; fft3delta (deletion, cell growth assay) PMID:31575705
- fil1 (zf-GATA type transcription factor): fil1delta (deletion, cell growth assay) PMID:37787768; fil1delta (deletion, cell growth assay) PMID:33313903
- fim1: fim1delta (deletion, cell growth assay) PMID:37787768
- fkh2: fkh2delta (deletion, cell growth assay) PMID:15777722
- flx1: flx1delta (deletion, cell growth assay) PMID:37787768
- fmc1: fmc1delta (deletion, cell growth assay) PMID:37787768
- fmd2 (glutathione-dependent formaldehyde dehydrogenase): fmd2delta (deletion, cell growth assay) PMID:37787768
- fml1: fml1delta (deletion, cell growth assay) PMID:18851838; fml1delta (deletion, cell growth assay) PMID:37787768; fml1delta (deletion, cell growth assay) PMID:40594858; 4 more
- fmp40: sel0delta (deletion, cell growth assay) PMID:34984977
- fmt1: fmt1delta (deletion, cell growth assay) PMID:37787768
- for3: for3delta (deletion, cell growth assay) PMID:37787768
- fsf1: fsf1delta (deletion, cell growth assay) PMID:37787768
- ftp105: hid1delta (deletion, cell viability assay) PMID:34984977
- fyv4: fyv4delta (deletion, cell growth assay) PMID:37787768
- gad8: gad8delta (deletion, cell growth assay) PMID:15821139; gad8delta (deletion, cell growth assay) PMID:23703609
- gap1: gap1delta (deletion, cell growth assay) PMID:37787768
- gar2: gar2delta (deletion, cell growth assay) PMID:37787768
- gcn5: gcn5delta (deletion, cell growth assay) PMID:23173672; gcn5delta (deletion, cell growth assay) PMID:37787768; gcn5delta (deletion, cell growth assay) PMID:38718864
- gcs1 (glutamate-cysteine ligase Gcs1): gcs1delta (deletion, cell growth assay) PMID:37787768
- gem1: gem1delta (deletion, cell growth assay) PMID:37787768
- gep3 (GTPase-like protein): gep3delta (deletion, cell growth assay) PMID:37787768
- gga22: gga22delta (deletion, cell growth assay) PMID:23173672; gga22delta (deletion, cell growth assay) PMID:37787768
- ght8: ght8delta (deletion, cell growth assay) PMID:37787768
- gid2: gid2delta (deletion, cell growth assay) PMID:37787768
- gid4: gid4delta (deletion, cell growth assay) PMID:37787768
- gih35: gih35delta (deletion, cell growth assay) PMID:23173672
- git1: git1delta (deletion, cell growth assay) PMID:26791325; git1delta (deletion, cell growth assay) PMID:37787768
- git11: git11delta (deletion, cell growth assay) PMID:37787768
- git3: git3delta (deletion, cell growth assay) PMID:34984977; git3delta (deletion, cell growth assay) PMID:37787768
- git5: git5delta (deletion, cell growth assay) PMID:26791325; git5delta (deletion, cell growth assay) PMID:37787768
- gld1: gld1delta (deletion, cell growth assay) PMID:37787768
- glm2: glm2delta (deletion, cell growth assay) PMID:37787768
- gmh5: gmh5delta (deletion, cell growth assay) PMID:37787768
- gms2: gms2delta (deletion, cell growth assay) PMID:23173672; gms2delta (deletion, cell growth assay) PMID:37787768
- gon7: gon7delta (deletion, cell growth assay) PMID:37787768
- gpa2: gpa2delta (deletion, cell growth assay) PMID:37787768
- gpd1: gpd1delta (deletion, cell growth assay) PMID:34984977
- gpd2: gpd2delta (deletion, cell growth assay) PMID:34984977
- gpd3: gpd3delta (deletion, cell growth assay) PMID:37787768
- gpl1: gpl1delta (deletion, cell growth assay) PMID:37787768; gpl1delta (deletion, cell growth assay) PMID:38673778
- gpt1: gpt1delta (deletion, cell growth assay) PMID:23173672
- gpx1: gpx1delta (deletion, cell growth assay) PMID:37787768
- grn1: grn1delta (deletion, cell growth assay) PMID:37787768
- grx2: grx2delta (deletion, cell growth assay) PMID:37787768
- grx5: grx5delta (deletion, cell growth assay) PMID:37787768
- gsa1: gsa1delta (deletion, cell growth assay) PMID:37787768
- gsf1: gsf1delta (deletion, cell growth assay) PMID:37787768
- gtp1: gtp1delta (deletion, cell growth assay) PMID:23173672
- gtr1: gtr1delta (deletion, cell growth assay) PMID:37787768
- gud1: gud1delta (deletion, cell growth assay) PMID:23173672
- gyp1: gyp1delta (deletion, cell growth assay) PMID:23173672
- gyp2: gyp2delta (deletion, cell growth assay) PMID:23173672
- gyp3: gyp3delta (deletion, cell growth assay) PMID:34984977; gyp3delta (deletion, cell growth assay) PMID:37787768
- hap2: hap2delta (deletion, cell growth assay) PMID:26791325; hap2delta (deletion, cell growth assay) PMID:37787768
- hat1: hat1delta (deletion, cell growth assay) PMID:17052979
- hba1: hba1delta (deletion, cell growth assay) PMID:26791325
- hdd1: hdd1delta (deletion, cell growth assay) PMID:34984977
- hem13: hem13-1 (amino_acid_mutation, Overexpression, cell growth assay) PMID:28377506
- hem14 (protoporphyrinogen oxidase): hem14delta (deletion, cell growth assay) PMID:37787768
- hem25: hem25delta (deletion, cell growth assay) PMID:26791325
- hhf2: hhf2-KR (amino_acid_mutation, Not assayed or wild type, cell growth assay) PMID:30992049
- hhp1: hhp1-as (amino_acid_mutation, Not assayed or wild type, cell growth assay) PMID:39387272; hhp1delta (deletion, cell growth assay) PMID:15821139; hhp1delta (deletion, cell growth assay) PMID:25552606; 2 more
- hht1: hht1delta (deletion, cell growth assay) PMID:34984977
- hht2: hht2delta (deletion, cell growth assay) PMID:23173672
- hip1: hip1delta (deletion, cell growth assay) PMID:39878217
- hip3: hip3delta (deletion, cell growth assay) PMID:37787768
- his2: his2delta (deletion, cell growth assay) PMID:37787768
- his3: his3delta (deletion, cell growth assay) PMID:37787768
- his5: his5delta (deletion, cell growth assay) PMID:37787768
- his6: his6delta (deletion, cell growth assay) PMID:37787768
- hit1: hit1delta (deletion, cell growth assay) PMID:37787768
- hnt3: hnt3delta (deletion, cell growth assay) PMID:37787768
- hob2: hob2delta (deletion, cell growth assay) PMID:34984977
- hom6: hom6delta (deletion, cell growth assay) PMID:37787768
- hpz2: hpz2delta (deletion, cell growth assay) PMID:37787768
- hrq1: hrq1delta (deletion, cell growth assay) PMID:32541066
- hsk1: hsk1-1312 (amino_acid_mutation, Not assayed or wild type, cell growth assay) PMID:11027263; hsk1-89 (amino_acid_mutation, Not assayed or wild type, cell growth assay) PMID:22279046; hsk1-89 (amino_acid_mutation, Not assayed or wild type, cell growth assay) PMID:19422421
- hsp104: hsp104delta (deletion, cell growth assay) PMID:34984977; hsp104delta (deletion, cell viability assay) PMID:34984977
- hsp3105: hsp3105delta (deletion, cell growth assay) PMID:37787768
- hsp9: hsp9delta (deletion, cell growth assay) PMID:23173672
- hsr1: hsr1delta (deletion, cell growth assay) PMID:37787768
- hst4 (histone deacetylase, Sirtuin family, NAD-dependent Hst4): hst4deltaC (partial_amino_acid_deletion, Not assayed or wild type, cell growth assay) PMID:34608864; hst4-H184T (amino_acid_mutation, Not assayed or wild type, cell growth assay) PMID:18344406; hst4delta (deletion, cell growth assay) PMID:37787768; 2 more
- hta1: hta1delta (deletion, cell growth assay) PMID:23173672
- htb1: htb1-G52D (amino_acid_mutation, Not assayed or wild type, cell growth assay) PMID:40402811; htb1-G52D (amino_acid_mutation, Not assayed or wild type, cell growth assay) PMID:38718864; htb1-G103W (amino_acid_mutation, Not assayed or wild type, cell growth assay) PMID:38718864; 25 more
- htr12: htr12delta (deletion, cell growth assay) PMID:23173672
- hul5: hul5delta (deletion, cell growth assay) PMID:37787768
- hus1: hus1delta (deletion, cell growth assay) PMID:19264558; hus1delta (deletion, cell growth assay) PMID:37787768; hus1delta (deletion, cell growth assay) PMID:18675827; 5 more
- hus5: hus5delta (deletion, cell growth assay) PMID:37787768
- hva22: hva22delta (deletion, cell growth assay) PMID:23173672
- hxk1: hxk1delta (deletion, cell growth assay) PMID:34984977
- iec1: iec1delta (deletion, cell growth assay) PMID:26791325; iec1delta (deletion, cell growth assay) PMID:37787768; iec1delta (deletion, cell growth assay) PMID:19933844
- iec3: iec3delta (deletion, cell growth assay) PMID:26791325
- ies2: ies2delta (deletion, cell growth assay) PMID:26791325
- ies4: ies4delta (deletion, cell growth assay) PMID:26791325
- ies6: ies6delta (deletion, cell growth assay) PMID:37787768
- ifh1: crf1delta (deletion, cell growth assay) PMID:37787768
- ilv1: ilv1delta (deletion, cell growth assay) PMID:37787768
- ilv3: ilv3delta (deletion, cell growth assay) PMID:37787768
- ilv5: ilv5delta (deletion, cell growth assay) PMID:37787768
- ilv6: ilv6delta (deletion, cell growth assay) PMID:37787768
- img2: img2delta (deletion, cell growth assay) PMID:37787768
- imp1: imp1delta (deletion, cell growth assay) PMID:19264558; imp1delta (deletion, cell growth assay) PMID:37787768
- int6: int6delta (deletion, cell growth assay) PMID:34984977; int6delta (deletion, cell growth assay) PMID:37787768
- ipk1: ipk1delta (deletion, cell growth assay) PMID:25552606; ipk1delta (deletion, cell growth assay) PMID:37787768
- ips1: ips1delta (deletion, cell growth assay) PMID:23173672; ips1delta (deletion, cell growth assay) PMID:37787768
- irc6: irc6delta (deletion, cell growth assay) PMID:37787768
- ish1: ish1delta (deletion, cell growth assay) PMID:34984977
- isp6: isp6delta (deletion, cell growth assay) PMID:37787768
- jac1 (DNAJ domain-containing protein Jac1): jac1delta (deletion, cell growth assay) PMID:37787768
- kap111: kap111delta (deletion, cell growth assay) PMID:37787768
- ker1: ker1delta (deletion, cell growth assay) PMID:37787768
- kgd1: kgd1delta (deletion, cell growth assay) PMID:34984977; kgd1delta (deletion, cell growth assay) PMID:37787768
- kgd2: kgd2delta (deletion, cell growth assay) PMID:37787768
- kha1: kha1delta (deletion, cell growth assay) PMID:37787768
- kin1: kin1delta (deletion, cell growth assay) PMID:15821139; kin1delta (deletion, cell growth assay) PMID:37787768
- klp5: klp5delta (deletion, cell growth assay) PMID:37787768
- klp6: klp6delta (deletion, cell growth assay) PMID:37787768
- knh2: knh2delta (deletion, cell growth assay) PMID:37787768
- knk1: knk1delta (deletion, cell growth assay) PMID:23173672
- kpa1: kpa1delta (deletion, cell growth assay) PMID:37787768
- kri1: kri1delta (deletion, cell growth assay) PMID:37787768
- ksp1: ksp1delta (deletion, cell growth assay) PMID:34984977; ksp1delta (deletion, cell growth assay) PMID:37787768
- kti12: kti12delta (deletion, cell growth assay) PMID:37787768
- laf2 (Clr6-associated factor 2 Laf2): laf2delta (deletion, cell growth assay) PMID:37787768
- lcf1: lcf1delta (deletion, cell growth assay) PMID:34984977; lcf1delta (deletion, cell viability assay) PMID:34984977; lcf1delta (deletion, cell growth assay) PMID:26791325
- lcf2: lcf2delta (deletion, cell growth assay) PMID:37787768
- lem2: lem2delta (deletion, cell growth assay) PMID:31483748
- leo1: leo1delta (deletion, cell growth assay) PMID:37787768
- leu5: leu5delta (deletion, cell growth assay) PMID:37787768
- lip2: lip2delta (deletion, cell growth assay) PMID:37787768
- liz1 (plasma membrane pantothenate transmembrane transporter Liz1): liz1delta (deletion, cell growth assay) PMID:37787768
- lmb1: lmb1delta (deletion, cell growth assay) PMID:34984977
- los1: los1delta (deletion, cell growth assay) PMID:37787768
- loz1: loz1delta (deletion, cell growth assay) PMID:37787768
- lsd1: lsd1-E918 (partial_amino_acid_deletion, Not assayed or wild type, cell growth assay) PMID:23260662
- lsm1: lsm1delta (deletion, cell growth assay) PMID:25552606; lsm1delta (deletion, cell growth assay) PMID:37787768
- lub1: lub1delta (deletion, cell growth assay) PMID:37787768
- lys1: lys1delta (deletion, cell growth assay) PMID:37787768
- lys12 (homoisocitrate dehydrogenase Lys12): lys12delta (deletion, cell growth assay) PMID:37787768
- lys2: lys2delta (deletion, cell growth assay) PMID:37787768
- maa1: maa1delta (deletion, cell growth assay) PMID:37787768
- mag1: mag1delta (deletion, cell growth assay) PMID:23173672; mag1delta (deletion, cell growth assay) PMID:37787768; mag1delta (deletion, cell growth assay) PMID:23071723
- mak3: mak3delta (deletion, cell growth assay) PMID:23173672
- mam301: mam301delta (deletion, cell growth assay) PMID:34984977; mam301delta (deletion, cell growth assay) PMID:23173672
- mat3-Mi: mat3-Midelta (deletion, cell growth assay) PMID:37787768
- mbx1: mbx1delta (deletion, cell growth assay) PMID:37787768
- mce1: mce1delta (deletion, cell growth assay) PMID:37787768
- mcl1: mcl1+ (wild_type, Knockdown, cell growth assay) PMID:15643072; mcl1-101 (amino_acid_mutation, Not assayed or wild type, cell growth assay) PMID:15915339; mcl1-1 (partial_amino_acid_deletion, Not assayed or wild type, cell growth assay) PMID:12455694; 1 more
- mcm6: mcm6-S1 (amino_acid_mutation, Not assayed or wild type, cell growth assay) PMID:21971174
- mdb1: mdb1delta (deletion, cell growth assay) PMID:37787768
- mde4: mde4delta (deletion, cell growth assay) PMID:37787768
- mde7: mde7delta (deletion, cell growth assay) PMID:34984977
- mdj1: mdj1delta (deletion, cell growth assay) PMID:23173672
- med13 (mediator complex subunit Med13): med13delta (deletion, cell growth assay) PMID:37787768
- med18: med18delta (deletion, cell growth assay) PMID:37787768
- med20: med20delta (deletion, cell growth assay) PMID:37787768
- med6: med6delta (deletion, cell growth assay) PMID:25552606; med6delta (deletion, cell growth assay) PMID:37787768
- mef2: gfm2delta (deletion, cell growth assay) PMID:37787768
- met1: met1delta (deletion, cell growth assay) PMID:37787768
- met11: met11delta (deletion, cell growth assay) PMID:37787768
- met14: met14delta (deletion, cell growth assay) PMID:23173672
- met16: met16delta (deletion, cell growth assay) PMID:37787768
- met3 (cystathionine gamma-synthase): met3delta (deletion, cell growth assay) PMID:37787768
- met8: met8delta (deletion, cell growth assay) PMID:37787768
- meu22: meu22delta (deletion, cell growth assay) PMID:37787768
- meu29: meu29delta (deletion, cell growth assay) PMID:37787768
- meu34: meu34delta (deletion, cell growth assay) PMID:34984977
- mex67: mex67delta (deletion, cell growth assay) PMID:37787768
- mfm2: mfm2delta (deletion, cell growth assay) PMID:26791325
- mfs2: mfs2delta (deletion, cell growth assay) PMID:23173672; mfs2delta (deletion, cell growth assay) PMID:34352089
- mgr2 (protein Mgr2): mgr2delta (deletion, cell growth assay) PMID:37787768
- mhf1: mhf1-L78R (amino_acid_mutation, Not assayed or wild type, cell growth assay) PMID:28977643; mhf1delta (deletion, cell growth assay) PMID:26791325; mhf1delta (deletion, cell growth assay) PMID:37787768; 1 more
- mhf2: mhf2delta (deletion, cell growth assay) PMID:26791325; mhf2delta (deletion, cell growth assay) PMID:37787768
- mib1: mib1delta (deletion, cell growth assay) PMID:34984977
- mic19: mic19delta (deletion, cell growth assay) PMID:37787768
- mid1: mid1delta (deletion, cell growth assay) PMID:37787768
- mid2: mid2delta (deletion, cell growth assay) PMID:37787768
- mik1 (M phase inhibitor protein kinase Mik1): mik1delta (deletion, cell growth assay) PMID:15821139; mik1delta (deletion, cell growth assay) PMID:37787768
- mix23: mix23delta (deletion, cell growth assay) PMID:34984977
- miy1: miy1delta (deletion, cell growth assay) PMID:34984977
- mkt1: mkt1delta (deletion, cell growth assay) PMID:37787768
- mlg1: mlg1delta (deletion, cell growth assay) PMID:37787768
- mlo1 (RNA-binding protein mlo1): mlo1delta (deletion, cell growth assay) PMID:37787768
- mlo3: mlo3delta (deletion, cell growth assay) PMID:23173672
- mmd1: mmd1delta (deletion, cell growth assay) PMID:37787768
- mmp1: mmp1delta (deletion, cell growth assay) PMID:37787768
- mms1: mms1delta (deletion, cell growth assay) PMID:19264558; mms1delta (deletion, cell growth assay) PMID:26791325; mms1delta (deletion, cell growth assay) PMID:37787768; 1 more
- mms2 (ubiquitin-conjugating enzyme Mms2): mms2delta (deletion, cell growth assay) PMID:37787768
- moc3: moc3delta (deletion, cell growth assay) PMID:34984977; moc3delta (deletion, cell growth assay) PMID:16273369
- moe1: moe1delta (deletion, cell growth assay) PMID:34984977
- mpa1: mpa1delta (deletion, cell growth assay) PMID:34984977; mpa1delta (deletion, cell growth assay) PMID:37787768
- mpc2: mpc2delta (deletion, cell growth assay) PMID:37787768
- mpr1: mpr1delta (deletion, cell growth assay) PMID:37787768
- mrc1: mrc1delta (deletion, cell growth assay) PMID:34984977; mrc1delta (deletion, cell viability assay) PMID:34984977; mrc1delta (deletion, cell growth assay) PMID:37787768; 3 more
- mre11: mre11-D65N (amino_acid_mutation, Not assayed or wild type, cell growth assay) PMID:19150433; mre11-D65N (amino_acid_mutation, Not assayed or wild type, cell growth assay) PMID:9826747; mre11-D65N (amino_acid_mutation, Not assayed or wild type, cell growth assay) PMID:19211838; 23 more
- mrf1: mrf1delta (deletion, cell growth assay) PMID:37787768
- mrpl1: mrpl1delta (deletion, cell growth assay) PMID:34984977; mrpl1delta (deletion, cell growth assay) PMID:37787768
- mrpl39 (mitochondrial ribosomal protein subunit bL33m): mrpl39delta (deletion, cell growth assay) PMID:34984977; mrpl39delta (deletion, cell growth assay) PMID:37787768
- mrpl50 (protein Mrpl50): mrpl50delta (deletion, cell growth assay) PMID:37787768
- mrs2: mrs2delta (deletion, cell growth assay) PMID:23173672; mrs2delta (deletion, cell growth assay) PMID:37787768
- mrs3 (mitochondrial iron ion transporter): mrs3delta (deletion, cell growth assay) PMID:23173672
- mrz1 (ubiquitin-protein ligase E3): mrz1delta (deletion, cell growth assay) PMID:23173672
- msh3: msh3delta (deletion, cell growth assay) PMID:34984977
- msn5: msn5delta (deletion, cell growth assay) PMID:23173672
- mss1: mss1delta (deletion, cell growth assay) PMID:37787768
- mss116: mss116delta (deletion, cell growth assay) PMID:37787768
- mst1: mst1-L344S (amino_acid_mutation, Not assayed or wild type, cell growth assay) PMID:33723569; mst1-L344S (amino_acid_mutation, Not assayed or wild type, cell growth assay) PMID:30992049
- msy2: msy2delta (deletion, cell growth assay) PMID:23173672
- mtd1 (methylenetetrahydrofolate reductase): mtd1delta (deletion, cell growth assay) PMID:23173672
- mtf2: mtf2delta (deletion, cell growth assay) PMID:37787768
- mtg1: mtg1delta (deletion, cell growth assay) PMID:37787768
- mti2: mti2delta (deletion, cell growth assay) PMID:37787768
- mto1: mto1-9A2 (amino_acid_mutation, Not assayed or wild type, cell growth assay) PMID:31483748; mto1delta (deletion, cell growth assay) PMID:37787768; mto1delta (deletion, cell growth assay) PMID:24943839
- mtx1: mtx1delta (deletion, cell growth assay) PMID:37787768
- mub1: mub1delta (deletion, cell growth assay) PMID:37787768
- mug115: mug115delta (deletion, cell growth assay) PMID:23173672
- mug122 (PX/PXA domain protein): mug122delta (deletion, cell growth assay) PMID:23173672
- mug143: mug143delta (deletion, cell growth assay) PMID:37787768
- mug16: mug16delta (deletion, cell growth assay) PMID:34984977
- mug161: mug161delta (deletion, cell growth assay) PMID:23173672
- mug163: mug163delta (deletion, cell growth assay) PMID:34984977; mug163delta (deletion, cell growth assay) PMID:37787768
- mug166: mug166delta (deletion, cell growth assay) PMID:26791325
- mug178: mug178delta (deletion, cell growth assay) PMID:37787768
- mug30: mug30delta (deletion, cell growth assay) PMID:34984977
- mug35: mug35delta (deletion, cell growth assay) PMID:23173672
- mug51: whr1delta (deletion, cell growth assay) PMID:34984977; whr1delta (deletion, cell growth assay) PMID:37787768
- mug62: mug62delta (deletion, cell growth assay) PMID:34984977
- mug86: mug86delta (deletion, cell growth assay) PMID:37787768
- mus7: mus7delta (deletion, cell growth assay) PMID:19264558; mus7delta (deletion, cell growth assay) PMID:37787768; mus7delta (deletion, cell growth assay) PMID:19819763; 1 more
- mus81: mus81-Y122A,R123A (amino_acid_mutation, Not assayed or wild type, cell growth assay) PMID:23982516; mus81-deltaWH (partial_amino_acid_deletion, Not assayed or wild type, cell growth assay) PMID:23982516; mus81-DD (amino_acid_mutation, Not assayed or wild type, cell growth assay) PMID:23982516; 8 more
- mvp1: mvp1delta (deletion, cell growth assay) PMID:37787768
- myh1: myh1delta (deletion, cell growth assay) PMID:37787768
- myo1: myo1delta (deletion, cell growth assay) PMID:37787768; myo1delta (deletion, cell growth assay) PMID:26345368
- nap1: nap1delta (deletion, cell growth assay) PMID:37787768
- nat2: nat2delta (deletion, cell growth assay) PMID:37787768
- nbr1 (protein Nbr1): nbr1delta (deletion, cell growth assay) PMID:34984977
- nbs1: nbs1-R27A (amino_acid_mutation, Not assayed or wild type, cell growth assay) PMID:19804756; nbs1delta (deletion, cell growth assay) PMID:37787768; nbs1delta (deletion, cell growth assay) PMID:18378696; 10 more
- ncRNA.1343: ncRNA-1343delta (deletion, cell viability assay) PMID:34984977
- ndi1: ndi1delta (deletion, cell growth assay) PMID:37787768
- new25: new25delta (deletion, cell growth assay) PMID:37787768
- ngg1: ngg1delta (deletion, cell growth assay) PMID:26791325; ngg1delta (deletion, cell growth assay) PMID:37787768
- nhp6 (High-mobility group non-histone chromatin protein): nhp6delta (deletion, cell growth assay) PMID:23173672
- nht1 (Ino80 complex HMG box subunit Nht1): nht1delta (deletion, cell growth assay) PMID:26791325; nht1delta (deletion, cell growth assay) PMID:37787768
- nif1: nif1delta (deletion, cell growth assay) PMID:23173672; nif1delta (deletion, cell growth assay) PMID:37787768
- nop16: nop16delta (deletion, cell growth assay) PMID:37787768
- nop52: nop52delta (deletion, cell growth assay) PMID:37787768
- not2: not2delta (deletion, cell growth assay) PMID:37787768
- npp106: npp106delta (deletion, cell growth assay) PMID:26791325; npp106delta (deletion, cell growth assay) PMID:37787768
- nrl1: nrl1delta (deletion, cell growth assay) PMID:37787768
- nrm1: nrm1delta (deletion, cell growth assay) PMID:26791325; nrm1delta (deletion, cell growth assay) PMID:37787768
- nse1: nse1-R188E (amino_acid_mutation, Not assayed or wild type, cell growth assay) PMID:35011726; nse1-deltaRING (partial_amino_acid_deletion, Not assayed or wild type, cell growth assay) PMID:18667531; nse1-C199A (amino_acid_mutation, Not assayed or wild type, cell growth assay) PMID:18667531
- nse2: nse2-SA (amino_acid_mutation, Not assayed or wild type, cell growth assay) PMID:21444718; nse2-SA (amino_acid_mutation, Not assayed or wild type, cell growth assay) PMID:39786922; nse2-SA (amino_acid_mutation, Not assayed or wild type, cell growth assay) PMID:21976700
- nse3 (Smc5-6 complex non-SMC MAGE family subunit Nse3): nse3-Y264A,L265A (amino_acid_mutation, Not assayed or wild type, cell growth assay) PMID:21364888; nse3-R254E (amino_acid_mutation, Not assayed or wild type, cell growth assay) PMID:36793083; nse3-R254E (amino_acid_mutation, Not assayed or wild type, cell growth assay) PMID:26446992
- nse4: nse4-ext (amino_acid_insertion, Not assayed or wild type, cell growth assay) PMID:32546830
- nse5: nse5delta (deletion, cell growth assay) PMID:19264558; nse5delta (deletion, cell growth assay) PMID:25552606; nse5delta (deletion, cell growth assay) PMID:37787768; 1 more
- nse6: nse6delta (deletion, cell growth assay) PMID:19264558
- nth1: nth1delta (deletion, cell growth assay) PMID:12675805; nth1delta (deletion, cell growth assay) PMID:37787768; nth1delta (deletion, cell growth assay) PMID:18270439; 3 more
- ntu2: ntu2delta (deletion, cell growth assay) PMID:23173672
- nup124: nup124delta (deletion, cell growth assay) PMID:37787768
- nup132: nup132delta (deletion, cell growth assay) PMID:37787768; nup132delta (deletion, cell growth assay) PMID:38917328; nup132delta (deletion, cell growth assay) PMID:33159083
- nup37: nup37delta (deletion, cell growth assay) PMID:37787768
- nup60: nup60delta (deletion, cell growth assay) PMID:37787768; nup60delta (deletion, cell growth assay) PMID:38917328
- nup61: nup61delta (deletion, cell growth assay) PMID:37787768
- nur1 (protein nur1): nur1delta (deletion, cell growth assay) PMID:37787768
- nus1: nus1delta (deletion, cell growth assay) PMID:37787768
- nvj2: nvj2delta (deletion, cell growth assay) PMID:37787768
- oca2: oca2delta (deletion, cell growth assay) PMID:15821139; oca2delta (deletion, cell growth assay) PMID:23173672
- oct1: oct1delta (deletion, cell growth assay) PMID:37787768
- odr1: odr1delta (deletion, cell growth assay) PMID:23173672
- oga1 (protein stm1): oga1delta (deletion, cell growth assay) PMID:34984977
- ogm1: ogm1delta (deletion, cell growth assay) PMID:37787768
- ogm4: ogm4delta (deletion, cell growth assay) PMID:37787768
- oma1 (metallopeptidase Oma1): oma1delta (deletion, cell growth assay) PMID:23173672
- omh6: omh6delta (deletion, cell growth assay) PMID:37787768
- omt2: omt2delta (deletion, cell growth assay) PMID:37787768
- opa3: opa3delta (deletion, cell growth assay) PMID:37787768
- otu2: otu2delta (deletion, cell growth assay) PMID:37787768
- pab1 (serine/threonine protein phosphatase PP2A regulatory subunit B-55 Pab1): pab1delta (deletion, cell growth assay) PMID:23173672
- pabp: pabpdelta (deletion, cell growth assay) PMID:37787768
- pac2 (cAMP-independent regulatory protein Pac2): pac2delta (deletion, cell growth assay) PMID:23173672; pac2delta (deletion, cell growth assay) PMID:37787768
- paf1 (RNA polymerase II-associated Paf1 complex protein): paf1delta (deletion, cell growth assay) PMID:37787768

Phenotype: sensitive to methyl methanesulfonate
A phenotype observed in the vegetative growth phase of the life cycle in which cells show increased sensitivity to methyl methanesulfonate. Cells stop growing (and may die) at a concentration of methyl methanesulfonate that allows wild type cells to grow.
Identifier: FYPO:0000089
Synonyms: hypersensitive to methyl methanesulfonate; sensitive to methyl methanesulfonate during vegetative growth; sensitive to methyl methanesulphonate; sensitive to MMS
Parent terms: is a sensitive to DNA damaging agents
